Organism: Homo sapiens
Source: Harmonizome dataset GAD Gene-Disease Associations
Set type: disease
Association: gene-disease associations curated from genetic association studies
Measurement: genetic association by data aggregation from genome-wide association and other genetic association studies

Genes (51):
MAOA, NEFM, TPH1, DVL3, ANO6, DRD2, SLC6A2, ZNF333, ANPEP, LY86, ALK, NR3C1, GRM7, HTR1A, PARP15, WWC2, CHRNA7, CYP2D6, PTPRT, ZCCHC14, GNB3, SP4, PER3, HTR2C, DRD1,
MKLN1, HTR2A, MROH2A, GNAI3, PCLO, CDH12, SLC6A4, SLC5A4, CWF19L1, ZCCHC7, ATXN7L2, CLOCK, TRPS1, ADRB1, GMIP, CYP2C9, PTK2B, CCL2, GABRA3, BABAM2, CCKAR, GNA12, AVPR1B, ATP6V1B2, SHC4,
TPH2

Set: depressive disorder, major
